Relations of Homo sapiens ACIN1 in MSigDB transcription factor motif sets, through Pathway Commons

ACIN1 has its expression controlled by ATP12A; CBFA2T2; CBFA2T3; ELK1; FOXA1; FOXM1; FOXO4; GABPA; GABPB1; GABPB2; HMX1; HNF1A; IRF1; KAT2B; LEF1; NKX2-1; NRF1; PAX4; RUNX1; RUNX2; TCF4; TFDP1.